Organism: Homo sapiens
Source: Harmonizome dataset DisGeNET Gene-Disease Associations
Set type: disease
Association: gene-disease associations curated from genetic association studies
Measurement: genetic association by data aggregation from genome-wide association and other genetic association studies

Genes (12):
- EDN1 (endothelin 1)
- BECN1 (beclin 1)
- CD46 (CD46 molecule)
- IL6 (interleukin 6)
- IL12B (interleukin 12B)
- IL7 (interleukin 7)
- IL4 (interleukin 4)
- TNF (tumor necrosis factor)
- USF2 (upstream transcription factor 2, c-fos interacting)
- NECTIN4 (nectin cell adhesion molecule 4)
- EDNRA (endothelin receptor type A)
- IL10 (interleukin 10)

Gene set: Distemper
Link: https://www.disgenet.org/browser/0/1/0/C0012754
